# ORTERONEL

Organism: Homo sapiens
Source: Probes & Drugs

Targets (4):
- CYP21A2 (cytochrome P450 family 21 subfamily A member 2): biochemical pActivity 6.86
- CYP17A1 (cytochrome P450 family 17 subfamily A member 1): inhibitor, modulator; biochemical pActivity 7.72; drug target
- CYP1A2 (cytochrome P450 family 1 subfamily A member 2): biochemical pActivity 4.55
- CYP2C19 (cytochrome P450 family 2 subfamily C member 19): biochemical pActivity 4.85
